# GW785804X

Organism: Homo sapiens
Source: Probes & Drugs

Targets (14):
- ACVR1B (activin A receptor type 1B): inhibitor; biochemical pActivity 7.24
- CLK1 (CDC like kinase 1): inhibitor; biochemical pActivity 6.0
- CLK4 (CDC like kinase 4): inhibitor; biochemical pActivity 5.96
- CSNK1E (casein kinase 1 epsilon): inhibitor; biochemical pActivity 5.62
- DYRK1A (dual specificity tyrosine phosphorylation regulated kinase 1A): inhibitor; biochemical pActivity 5.71
- ILK (integrin linked kinase): inhibitor; biochemical pActivity 5.68
- MAP2K1 (mitogen-activated protein kinase kinase 1): inhibitor; biochemical pActivity 5.72
- MAP2K2 (mitogen-activated protein kinase kinase 2): inhibitor; biochemical pActivity 5.69
- MAPK14 (mitogen-activated protein kinase 14): inhibitor; biochemical pActivity 6.25
- MAPKAPK2 (MAPK activated protein kinase 2): inhibitor; biochemical pActivity 5.85
- NNT (nicotinamide nucleotide transhydrogenase): inhibitor; biochemical pActivity 6.78
- PIP4K2C (phosphatidylinositol-5-phosphate 4-kinase type 2 gamma): inhibitor; biochemical pActivity 5.66
- STK26 (serine/threonine kinase 26): inhibitor; biochemical pActivity 5.63
- TGFBR1 (transforming growth factor beta receptor 1): inhibitor; biochemical pActivity 7.11; cellular pActivity 7.76
